Organism: Xenopus laevis
Source: Gene Ontology annotations
Aspect: cellular component
Evidence codes: ISS sequence or structural similarity

Genes annotated directly (3):
- aktip.L (AKT interacting protein L homeolog): part of, ISS
- aktip.S (AKT interacting protein S homeolog): part of, ISS
- hook2.L (hook microtubule-tethering protein 2 L homeolog): part of, ISS

GO term: FHF complex
A protein complex that is composed of AKTIP/FTS, FAM160A2/p107FHIP, and one or more members of the Hook family of proteins, HOOK1, HOOK2, and HOOK3. The complex is thought to promote vesicle trafficking and/or fusion, and associates with the homotypic vesicular sorting complex (the HOPS complex).
Identifier: GO:0070695
Parent terms: is a protein-containing complex; part of cytoplasm
